# ZNF584 (zinc finger protein 584)

Organism: Homo sapiens
Source: ChEA3 tissue library, cervix
Content: genes co-expressed with the factor in samples of this tissue

Co-expressed genes (300):
DDX55, NUP88, OSGEP, PHAF1, TADA2A, THOC5, TRIM27, RAB42, RNF216P1, EXOSC2, RBM28, NAA25, XPO5, AL356585.1, AL356585.2, ZNF74, CCT6A3P, UTP20, TAMM41, KANSL2, ARID2, PDCD11, NOL8, ZNF714, YARS2,
DEPDC5, PSMG4, ZCCHC8, ANAPC1, DCAF4, NUP98, TSEN2, SCO1, TTC19, OXNAD1, LBHD1, POLR3A, NUDT13, PTCD3, RMND5B, FAAH2, INTS4, ZNF641, ZNF7, LONRF3, TOP3A, AKAP10, ACOXL, KCTD9P1, SCML2,
IFRD1, DDX31, SMYD4, PHLPP2, TUBB4BP2, CCT6A2P, RP11-506H20.2, TMEM42, MPP3, CCDC66, MTHFD2L, CCNB1IP1P1, PTRH2, FASTKD3, EIF3FP1, TUT4, IDE, IARS1, DNAJC17, INTS10, ZNF195, UFD1, NDUFAF5, DDX19A, SF3B3,
SPIN3, TTF2, S100PBP, HEATR1, DDX51, POLR1C, SYT17, ZNF324, POLR1B, RP11-1070B7.3, BDP1, SFMBT1, ANAPC5, AUNIP, SUPV3L1, ZNF324B, SETD6, BTN2A3P, NGLY1, AHCTF1, MRE11, MPV17, MDN1, EEF1A1P19, ZBTB37,
THOC2, COG8, SCAF11, CARS1, DDX10, MED17, PTCD1, RPEP3, GNL3L, STAG3L4, MCM9, TBC1D31, SPRYD4, NDEL1, MTO1, WDR45, NUP160, MEGF11, CEP295, FAM156A, GNL3, MARS1, SRD5A1, CCNJP2, VHL,
TLL1, MYO19, CENPV, ZSCAN29, TXLNG, YAF2, EZH1, RP11-75A9.3, LETMD1, EXOSC8, HSD17B1, ESYT3, TAF1D, RNF34, RP11-578F21.1, MRPS25, CTPS1, DPH7, RBM15, ACACA, FLVCR1, VTI1BP4, HSPA8P19, SRSF7, VN2R10P,
RAF1, PTPN4, MGA, ZNF431, CCDC144CP, TLCD5, HPS4, KLHL15, SFMBT2, RP11-483M24.2, UMPS, WDR3, SLC16A4, OTUD3, NSD1, PNPLA3, FANCB, MTBP, RP11-114F3.5, SCML1, ICE1, CREBZF, DIS3L, ZNF623, MORN1,
CTC-422A18.2, SYBU, COX11, ATR, WNT10B, NUP155, DCAF13P3, DDHD1, CLIP1, HEMK1, ZBED5, ANKRD49, RP11-123N4.4, RP5-1198O20.5, SIRAL2, NFX1, RTL10, RP11-214J9.1, LRPPRC, HERC2P9, CSGALNACT1, PGAM1P11, SRSF10, VPS13C, PRKDC,
MRPS5, HACL1, GAPVD1, KNTC1, CPS1, HMGB3P21, RP4-728D4.3, MPHOSPH9, RP11-278C7.2, VENTXP4, EXOSC7, SFXN2, CATSPER2P1, IRGQ, ZNF740, SLC10A5, GGNBP2, RGPD8, RP11-115A14.1, ZNF559, PCF11, CPLANE1, PRTG, MTRR, USP9X,
CLASP2, TESK2, ORMDL1, STMND1, INO80, BRD8, RYKP1, RANBP17, CNNM1, PTCD2, ORC6, SLC46A1, PRDX3P1, PRORSD1P, ITPR2, SDHCP3, RFC4, WDR33, PMS1, UBR2, PPP1R1AP1, ATG7, TEFM, DRG2, B3GALNT2,
UBE3D, OR13K1P, U2SURP, POLR1A, ACOT9, XPOT, ELMOD3, ZNF500, BIRC6, PACRGL, UBE2V2P3, RPL7L1P2, MARCHF6, ACAP1, ATAD1, BTAF1, PPM1L, ANAPC7, C5orf34, ZNF451, ZNF446, GYG2, SLC38A1, PPCDC, ENOSF1,
GART, TAS2R15P, ETNK1, C22orf39, PIGH, AC011330.5, DOC2A, RP11-343C2.10, STAG3L5P, POLA1, ALPK2, DGKE, TSTD2, WDR75, OPRM1, SLC43A2, POM121L14P, CHEK2, RP11-449H3.1, DHX8, IQCB1, BRCA1, MRI1, POLR3H, RP11-956A19.1
